GO term: X chromosome
Species: Macaca mulatta
Database: Gene Ontology annotations
Description: The sex chromosome present in both sexes of species in which the male is the heterogametic sex. Two copies of the X chromosome are present in each somatic cell of females and one copy is present in males.
Identifier: GO:0000805
Parent terms: is a sex chromosome
Child terms with annotated genes: Barr body (4)
Aspect: cellular component
Evidence codes: IEA electronic annotation

Genes annotated directly (3):
- PCGF3 (polycomb group ring finger 3): colocalizes with, IEA
- SIN3B (SIN3 transcription regulator family member B): located in, IEA
- PCGF5 (polycomb group ring finger 5): colocalizes with, IEA

Further genes annotated to more specific terms (4):
- LRIF1 (ligand dependent nuclear receptor interacting factor 1)
- MACROH2A1 (macroH2A.1 histone)
- MACROH2A2 (macroH2A.2 histone)
- SMCHD1 (structural maintenance of chromosomes flexible hinge domain containing 1)
